mmu-miR-3962
Mus musculus, Enrichr library TargetScan microRNA 2017

Set type: predicted targets of a microRNA
Resource: http://www.targetscan.org/

Genes (1015):
Phf21a, Trp73, Hook1, Grpel2, Alg6, Vsir, Hp1bp3, Phf14, Ppp1r12b, Ap3s2, Cnp, Tlr8, Sar1b, Mastl, Pim2, Fbxo46, S1pr5, Taok1, Vps37a, Cyp46a1, Zfp787, Arhgap31, Glg1, Cers3, Lrp1b,
Tenm1, Tbx4, Boll, Thsd4, Atp7a, Syn2, Hcfc1, Mypn, Nme4, Tmem100, Adamts2, Fign, Bsdc1, Ncoa3, Xiap, Prss35, Pcsk6, Dscc1, Meox1, Cfap97, Tmem223, Hoxa7, Btbd9, Prps1, Nr2c1,
Snx15, Mr1, Klf8, Scn8a, Sel1l3, Gpbp1l1, Ptpre, Slc35h1, Dync1li2, Atxn1, Sfmbt1, Lynx1, Mrpl18, Sarm1, Pdcd4, Zxda, Tada2b, Tmem43, Krtap4-1, Nudt10, Ccng1, Bola1, Stau2, Pdzrn3, Zfp445,
Slc5a3, Chid1, Appl1, Cyp19a1, Lrrc2, Plxnc1, Notch1, Tshz2, Actr1a, Cftr, Dcakd, Yaf2, Gclc, Rufy2, Siae, Socs6, Clmn, Septin4, Smg1, Tspan14, Snx18, Akip1, Ldoc1, Ptprk, Tmem52b,
Pdk1, Plekhg2, Churc1, Cep68, Arrdc3, Or51e2, Mkln1, Klk10, Cldn1, Slc28a3, Atp8b1, Map3k12, Ccser2, Lfng, Tnfsf15, Unc45b, Tmbim6, Lrrc31, Eid1, ZNF248, Serinc5, Efnb2, Tmem168, Qtrt2, Trak1,
Cep63, Memo1, Arhgef38, Tvp23b, Rbm18, Amer1, Nox4, Syt10, Hsdl1, Cd47, Calb1, DNAJC25-GNG10, Ihh, Srrm4, Adamtsl1, Tnfrsf4, Syap1, Meioc, Zeb2, Tacr3, Agbl4, Fibcd1, Akap5, Rab30, Bpnt2,
Efcc1, Stim2, Pced1b, Tusc1, Pikfyve, Krt75, Dyrk2, Rab4a, Igfbp5, A1cf, Phf11, Pou1f1, Ipmk, Map6d1, Cabp4, Rassf8, Pou2f1, Prpsap2, Lrrc19, Pcmtd2, Bbs4, Dctn3, Pcsk2, Gpr155, Eif4e3,
Peg10, Sptbn1, Trp53inp2, Sytl5, Kdr, Purb, Bcl2l11, Ano6, Tjp2, Tdo2, Luc7l3, TMSB15B, Btla, Tm7sf3, Lgi1, Mme, Strn, Prpf3, Ddx55, Igsf9b, Arhgef6, Hdx, Rcan2, Dnajb7, Zfp276,
Psrc1, Tmem263, Zfp385b, Zfp182, Arhgap29, Adamts14, TTC30A, Cep350, Dennd5b, Ago1, Phospho1, Golga1, Bcr, Esrrg, Klhl32, Ankrd34c, Cd300a, Enam, Prdm2, Anks1b, Sla2, Tnks, Lsamp, Wdhd1, Trmt10a,
Hdac9, Ikbip, Sh3tc2, Mcts1, Naa15, Epha3, Csgalnact1, Plekha8, C1qtnf7, TVP23C, Wnk3, Fhdc1, Katnip, Chrnb2, Senp5, Tpd52, COMMD3-BMI1, Itgav, Lrrtm4, Rer1, Carm1, Adgrb2, Il5, Lrrc8b, Sppl3,
Inka2, Pcgf5, Irgq, Vps54, Zfp326, Gabre, F5, Gpd2, Phactr2, Pate2, Gk, Angpt2, Ddx46, Gnb4, Cdk16, Sort1, Klhl28, Sacs, Dennd6a, Shisa6, Lix1, Megf10, ZNF25, Tbx2, Cacybp,
Ca3, Paip2b, Zbtb44, Rab6b, Pln, Arpc5, Cdk6, Ttn, Mybl1, Dmrt1, Lgr6, Gng12, Plg, Nfia, Arl4a, Clec4g, Gnal, Smyd5, Cntnap2, Ndufaf6, Mylk4, Exoc5, P4hb, Tgoln2, Hectd1,
Dusp16, Ankrd44, Flvcr1, Map4k3, Nyap2, Asph, Psd2, Fnip1, Dctn5, Cyria, Zfp185, Mbd1, Pds5a, Frs2, Prss54, Elmo2, Rab43, Spred1, Plekhf1, Cldn2, Golga3, Faxc, Cnst, Krt74, Tulp4,
Ythdf3, Lrch4, Ormdl2, Ncoa4, Vbp1, Gria1, Ocln, Adamts8, Ccdc93, Ypel1, Apba1, Snx30, Cenpo, SCD5, Pik3ap1, Suclg2, Crb3, Dip2b, Fhip2a, Lrig2, Gpr156, Dkk2, Gng10, Fasl, Rnf185,
Hoxb6, Zfp202, Gorasp2, Pdcd2, Pax8, Nceh1, Pdss2, Adgra1, Brk1, Bet1, Psmb2, Rrp36, S2bpcox16, CXORF40B, Nr5a1, Fam76a, Ric3, Spn, Capn6, Rpe, Kif6, Rai1, Mecom, Pter, Arhgap23,
Suds3, Slc12a2, Rab2b, Acss2, Slain2, C15ORF39, Ikbkb, Sbspon, Igf2bp2, Wdr20, Tdrkh, Entpd4, Mecp2, Cdca7l, Tead1, Pmel, Mamld1, Fads1, Ttc23, Fam169a, Polr3g, Tmem225, Krr1, Creb1, Dnajc24,
Col22a1, Mrpl2, Gucy1a1, Zscan2, Slc9a6, Kcnq3, Tnfrsf11a, Uggt1, BAGE4, Efnb3, Zbtb39, Gpm6b, Mdga2, C16ORF46, Alg9, Gnaq, Hook2, Pgm2l1, Phc1, Acvr2b, Mrpl37, Spast, Nup58, Ccdc62, C18ORF25,
Limk2, Patj, Tars1, Nedd4l, Kat7, Prkg1, Cacnb4, Mmp8, Fate1, Cdkl4, St6galnac3, Begain, Kcnd1, Zfand5, Lxn, Cplx4, Lingo1, Mtg1, Tigit, Ice2, Marchf1, Gart, Chst13, Mcc, Cdh6,
Tnfaip2, Ptchd1, Nfat5, Mob3c, Fgfrl1, Ctxn1, Ltn1, Gspt1, Sash1, C1ORF21, St8sia2, Parp8, Ppargc1b, Irs2, Mgat4a, Cyp27b1, Asb7, Znfx1, Abl2, C8ORF74, Ikzf1, HLA-DOA, Slc7a11, TMED7-TICAM2, Mxra7,
Entpd7, Naa30, Smim12, Vgll3, Rab27b, Fnbp1, Larp4, Crp, Zbtb40, C1galt1, Fbxo32, Clec7a, Alg10, Zfat, Fndc8, Ireb2, Smad9, Fam168b, Slc25a1, Kif1b, Krt85, Spef2, Sorbs1, Apc, Ptger3,
Ctxn3, Rdx, Rassf4, Egr2, Entrep2, Ak1, Minpp1, Mpp7, Cysltr2, Myrip, Fbxo36, Ceacam19, Mindy2, Tnpo3, Tapt1, Zfp24, Mob1b, Atp7b, Pold3, Rps6ka6, Nsfl1c, Zfp609, Srgap1, Dis3, Epm2a,
Tspan13, Setbp1, Cabp7, Mycbp, Dlg3, Nifk, Hipk2, Aspdh, Oxtr, Mpig6b, Zfp407, DCAF16, Hcar1, Pcgf3, Adgrl3, Fsd1l, Rhbdl3, Trim25, Niban1, Slc30a8, Tmem167, Tmem63c, Slco3a1, Eif1ad, Pard6b,
Baz1b, Tmem185b, Atp2b1, Ptar1, Brwd3, Spag9, Luzp1, Clcn6, Rnls, Foxa1, Drp2, Plcg2, C8ORF34, Arl8b, Ppfia2, Bmi1, Mark4, Rnase6, Gabrg1, Mbd5, Heca, Psmd1, RNASE7, Atg3, Cox16,
Lrrc58, Lifr, Ncoa7, Col9a3, Bag1, Hint3, Cd59a, Rbfox2, Txlng, Aqp11, Mief1, Cadm1, Rab34, Prtg, Chordc1, Il7, Crocc, Plcb1, Sema3c, Zfp365, Fbxl2, Mbnl3, Klrd1, Kcna6, Pdyn,
Ctxn2, Sh3pxd2a, Hmga2, PIH1D3, Lin28b, Gzf1, Slc26a9, Cd93, Nabp1, Tex19.1, Pcdh12, Dgkz, Nalcn, Tmc2, Ddhd1, Arid5b, Myocd, ZNF324, Dpp4, Ppib, Fndc3a, Zswim6, Slc39a9, ZNF781, Serp1,
Bmp8a, Atp8b4, Zfhx3, Bcl11a, Ranbp2, Bltp3a, Il23a, Vsig1, Napg, Smc1a, Gp1bb, Cspp1, Hoxc8, Syce1l, Ddc, Gab1, Ift57, Josd1, Rreb1, Cdkn2aip, Tom1l2, Wasl, ARL17A, Pgr, Scn2a,
Mfsd8, Rell1, Reps1, Sub1, Zbtb9, Pde4d, Hgfac, Ano5, Xylb, Syt9, Tmprss11d, Il36rn, Dio2, Ptprh, Nwd2, Trdn, Krt6a, Hycc2, Tmem109, Retreg1, Ncor1, Exoc2, Adipor2, Hdac5, Gtf2a2,
ZNF213, Phf5a, Kdm3b, Cdh17, Saysd1, Sh3kbp1, Rassf2, Smad2, Itih5, Zdhhc17, Calm1, Glyr1, C6ORF120, Sprn, Add3, Bend2, Bmp3, Col5a2, Wdr36, Ano1, C5ORF47, Ipo5, Sash3, Slc38a4, Lnpk,
BAGE3, Zdhhc21, BAGE5, Hs6st3, Eef2k, Ssh2, Ticam2, Kcnj15, Wtip, Zbtb22, Cd22, Acvrl1, Bace1, Arhgef5, Dnajb1, Tchh, Tmem123, Rimbp2, Ercc6, Sin3a, Osbpl8, Sema5a, Efnb1, Neurod2, Rbm27,
Esyt2, Selenoo, Mrs2, Tfap2b, Tafa5, Rps29, Mgrn1, Gfm1, Synpo2, Taf7l, Dnajc15, Kcnj9, Drd1, Lyrm1, Trim59, Extl1, Grik2, Apln, Nr2c2, Cyb561d1, Tmem106b, Ednrb, Siah3, Ndst3, Tmpo,
C15ORF38-AP3S2, Slc35b4, Epha7, Mlf1, C3ORF58, KIAA1522, Aph1a, Cdkn1b, Csnk1d, Kidins220, Frk, Fkbp8, Dido1, Tfb1m, Ulk2, Ilk, Gata6, Cenpu, Efhc2, Tcf4, Stard7, Vwa3a, Trmt9b, Tmcc3, Pcsk7,
Tmprss11b, Pmaip1, Gask1b, Tppp, Hmgcs1, Rlim, Clint1, Usp54, Eif5a2, Apip, Cldn3, Galnt16, Slc7a8, Ddit4l, ZNF324B, Khnyn, Dcc, ZNF605, Rgl1, Scn1a, Tet1, BAGE2, Htra3, Gnl3l, Nrxn1,
STAG3L4, Cbl, Syngr2, Kif11, Tmprss2, Csrnp3, ZNF275, Taf1, Olfm3, Gk5, Slc38a1, Cfap263, Adnp, Ikzf2, Mcph1, Map3k1, Tox4, Ptprb, Stn1, Ca5b, Yod1, Pnma5, Septin11, ISY1-RAB43, Hoxb7,
Scara5, Sptb, Spry3, Matn3, C7ORF69, Pknox2, Bak1, Samd12, Osm, Pbx3, Enkur, Pdpr, Snx13, Rtl6, Eps8l1, Mppe1, Samd5, Tmprss11a, Aldh1a3, Ppp1r12a, Tgfbr1, Opcml, Col4a2, Atrn, Cldnd1,
S100b, Znrf3, Kdm5a, Hadhb, Otulin, Luzp2, Dtna, Trim33, Fbxo17, Nudcd1, Slc46a3, Rims3, Rxfp2, Ezh2, Ykt6, Usp45, Slc23a1, Map1b, Celf2, Sec62, Foxo1, Pitpnc1, Yes1, Slc15a4, Shtn1,
Atxn7l3, Neurod1, Sgcd, Slc30a7, Elfn2, Tsen34, Rab11fip5, Stom, Prpf40a, Diaph3, Idh2, Cherp, Aff3, Spop, Bbx, Unc80, Eaf1, Apobec2, Csf1, C11ORF57, Celf4, Robo2, Abca2, Map7, Zmym3,
Fundc2, Stra6, Ksr2, Reps2, Ier2, Cpne5, Cacna1e, Mlec, MCF2L2, Ccn4, CXORF49B, Abcb9, Sdhc, Lpp, Xk, Snca, Hmox2, Tln1, Ccdc50, Prkg2, E2f7, Prdm15, Kdm1b, Prdm1, Rspo1,
Cxadr, Rnf128, Cpd, Ganc, Dgkg, Ces4a, Fnbp1l, Cdv3, Gatad1, Mbip, Mkx, Nexmif, Rabep1, Zhx1, Adrb3, Gulp1, Zcchc3, ZNF362, Six3, Chrna3, Ak4, Nlgn1, Ca13, Sipa1l3, Eeig1,
Pcdh19, Pcsk9, Dot1l, Bloc1s6, Entpd6, Wbp1l, Ppp1r13b, Pou3f2, Skp1, Ubash3b, Rcbtb1, ZNF606, Pex5l, Tpm4, Zkscan3, Erc1, Arhgef9, Kremen1, CXORF38, Sec24c, Tbc1d7, Golm2, Cd38, CXORF49, Erbb4,
ZNF397, Dhdds, Hoxb3, Hmgb1, Amotl1, Clasp1, Qser1, Glt8d1, Yipf6, Kcnn3, C19ORF12, Ptpa, Nod2, Tnik, Slc22a23, Gna12, Pigq, Natd1, Ect2l, Mgll, Usp31, TP63, Akirin2, Meltf, Stx3,
Nav2, Rhag, Pa2g4, Col6a6, Plaa, Crtc2, Pou4f1, Dok6, Pla2g15, Ndor1, Sco1, Tmx3, Fbxl18, Magi2, Flrt2
